Organism: Homo sapiens
Source: miEAA, miRTarBase mature

microRNAs (4):
hsa-miR-1253, hsa-miR-26b-5p, hsa-miR-580-3p, hsa-miR-6770-5p

microRNA set: MTERF4
